Organism: Danio rerio
Source: ZFIN single-gene phenotypes, by affected structure or process
Aspect: biological process

Genes whose perturbation gives this phenotype (2):
- prkd2 (protein kinase D2): (arrested) WT + MO1-prkd2 ZDB-PUB-110713-29; (disrupted) prkd2<zf454/zf454> ZDB-PUB-110713-29
- med12 (mediator complex subunit 12): (decreased occurrence) med12<t25870/t25870>; s896Tg ZDB-PUB-180724-6

Further genes annotated to more specific terms (6):
- actc1a (actin alpha cardiac muscle 1a)
- cemip2 (cell migration inducing hyaluronidase 2)
- gars1 (glycyl-tRNA synthetase 1)
- krit1 (KRIT1 ankyrin repeat containing)
- mmd (monocyte to macrophage differentiation-associated)
- si:ch73-105b23.6 (si:ch73-105b23.6)

Phenotype: endocardial cushion development
The progression of a cardiac cushion over time, from its initial formation to the mature structure. The endocardial cushion is a specialized region of mesenchymal cells that will give rise to the heart septa and valves.
Identifier: GO:0003197
Parent terms: is a mesenchyme development; part of heart development
Child terms with annotated genes: endocardial cushion morphogenesis (7)
